cerebral infarction
Xenopus tropicalis, Alliance of Genome Resources disease annotations

A cerebrovascular disease that is characterized by an area of necrotic tissue in the brain resulting from a blockage or narrowing in the arteries supplying blood and oxygen to the brain.

Identifier: DOID:3526
Synonyms: AIS; anterior choroidal artery infarction; arterial ischemic stroke; Cerebral infarct; cerebral infarctions; cerebral ischemic stroke
Parent terms: is a brain infarction
Child terms with annotated genes: autosomal recessive cerebral arteriopathy with subcortical infarcts and leukoencephalopathy 1 (1); autosomal recessive cerebral arteriopathy with subcortical infarcts and leukoencephalopathy 2 (2); middle cerebral artery infarction (149)
Evidence codes: IEA electronic annotation

Associated genes (107):
- mhc1-uba6 (major histocompatibility complex, class 1, UB alpha chain, subfamily 6, member 1): implicated via orthology, IEA based on HLA-A (Hsa)
- anxa1 (annexin A1 gene 1): marker via orthology, IEA based on Anxa1 (Rno)
- mthfr (methylenetetrahydrofolate reductase (NAD(P)H)): implicated via orthology, IEA based on MTHFR (Hsa)
- mhc1-uba14 (major histocompatibility complex, class 1, UB alpha chain, subfamily 14): implicated via orthology, IEA based on HLA-A (Hsa)
- LOC100494743 (intercellular adhesion molecule 5): marker via orthology, IEA based on Icam1 (Rno)
- mhc2-dab (major histocompatibility complex, class II, DA beta): implicated via orthology, IEA based on HLA-DRB1 (Hsa)
- alox5ap (arachidonate 5-lipoxygenase activating protein): implicated via orthology, IEA based on ALOX5AP (Hsa)
- mhc1-uba13.5 (major histocompatibility complex, class 1, UB alpha chain, subfamily 13, member 5): implicated via orthology, IEA based on HLA-A (Hsa)
- tbxas1 (thromboxane A synthase 1): implicated via orthology, IEA based on TBXAS1 (Hsa)
- mhc1-uba1.2 (major histocompatibility complex, class 1, UB alpha chain, subfamily 1, member 2): implicated via orthology, IEA based on HLA-A (Hsa)
- hif1a (hypoxia inducible factor 1 subunit alpha): marker via orthology, IEA based on HIF1A (Hsa)
- g6pd (glucose-6-phosphate dehydrogenase): marker via orthology, IEA based on G6pd (Rno)
- serpine1 (serpin peptidase inhibitor, clade E (nexin, plasminogen activator inhibitor type 1), member 1): implicated via orthology, IEA based on Serpine1 (Rno)
- mhc1-uba7.5 (major histocompatibility complex, class 1, UB alpha chain, subfamily 7, member 5): implicated via orthology, IEA based on HLA-A (Hsa)
- mr1l (major histocompatibility complex, class I-related like): implicated via orthology, IEA based on HLA-A (Hsa)
- kalrn (kalirin RhoGEF kinase): implicated via orthology, IEA based on KALRN (Hsa)
- pdx1 (pancreatic and duodenal homeobox 1): implicated via orthology, IEA based on PDX1 (Hsa)
- rbp4 (retinol binding protein 4): marker via orthology, IEA based on RBP4 (Hsa)
- azgp1 (provisional) (alpha-2-glycoprotein 1, zinc-binding (provisional)): implicated via orthology, IEA based on HLA-A (Hsa)
- grin1 (glutamate ionotropic receptor NMDA type subunit 1): implicated via orthology, IEA based on GRIN1 (Hsa)
- mhc1-uba16.3 (major histocompatibility complex, class 1, UB alpha chain, subfamily 16, member 3): implicated via orthology, IEA based on HLA-A (Hsa)
- a2m (alpha-2-macroglobulin): marker via orthology, IEA based on A2M (Hsa)
- mhc1-uba7.6 (major histocompatibility complex, class 1, UB alpha chain, subfamily 7, member 6): implicated via orthology, IEA based on HLA-A (Hsa)
- ace (angiotensin I converting enzyme): implicated via orthology, IEA based on ACE (Hsa)
- gsn (gelsolin): marker via orthology, IEA based on GSN (Hsa)
- LOC101735096 (integrin alpha-D): marker via orthology, IEA based on ITGAM (Hsa)
- mhc1-uba4 (major histocompatibility complex, class 1, UB alpha chain, subfamily 4): implicated via orthology, IEA based on HLA-A (Hsa)
- lta (lymphotoxin alpha): implicated via orthology, IEA based on LTA (Hsa)
- hnf1a (HNF1 homeobox A): implicated via orthology, IEA based on HNF1A (Hsa)
- mhc1-uba13.2 (major histocompatibility complex, class 1, UB alpha chain, subfamily 13, member 2): implicated via orthology, IEA based on HLA-A (Hsa)
- itgad (integrin subunit alpha D): marker via orthology, IEA based on ITGAM (Hsa)
- kcnn4 (potassium channel, calcium activated intermediate/small conductance subfamily N alpha, member 4): implicated via orthology, IEA based on KCNN4 (Hsa)
- anxa1.3 (annexin A1 gene 3): marker via orthology, IEA based on Anxa1 (Rno)
- brinp3 (bone morphogenetic protein/retinoic acid inducible neural-specific 3): marker via orthology, IEA based on BRINP3 (Hsa)
- bhmt (betaine--homocysteine S-methyltransferase): implicated via orthology, IEA based on BHMT (Hsa)
- myrf (myelin regulatory factor): implicated via orthology, IEA based on MYRF (Hsa)
- a2mb (alpha-2-macroglobulin B): marker via orthology, IEA based on A2M (Hsa)
- pon2 (paraoxonase 2): implicated via orthology, IEA based on PON1 (Hsa), PON2 (Hsa)
- mhc1-uba16 (major histocompatibility complex, class 1, UB alpha chain, subfamily 16, member 1): implicated via orthology, IEA based on HLA-A (Hsa)
- tnf (tumor necrosis factor): implicated via orthology, IEA based on TNF (Hsa)
- pros1 (protein S): implicated via orthology, IEA based on PROS1 (Hsa)
- LOC100494903 (intercellular adhesion molecule 5): marker via orthology, IEA based on Icam1 (Rno)
- apob (apolipoprotein B): marker via orthology, IEA based on APOB (Hsa)
- f7 (coagulation factor 7 (serum prothrombin conversion accelerator)): implicated via orthology, IEA based on F7 (Hsa)
- park7 (parkinson protein 7): implicated via orthology, IEA based on PARK7 (Hsa)
- ndufa13 (NADH:ubiquinone oxidoreductase subunit A13): marker via orthology, IEA based on Ndufa13 (Rno)
- vim (vimentin): marker via orthology, IEA based on Vim (Rno)
- apoa5 (apolipoprotein A5): implicated via orthology, IEA based on APOA5 (Hsa)
- gch1 (GTP cyclohydrolase 1): implicated via orthology, IEA based on GCH1 (Hsa), Gch1 (Rno); IEA based on GCH1 (Hsa)
- mhc1-uba13.3 (major histocompatibility complex, class 1, UB alpha chain, subfamily 13, member 3): implicated via orthology, IEA based on HLA-A (Hsa)
- mtr (5-methyltetrahydrofolate-homocysteine methyltransferase): implicated via orthology, IEA based on MTR (Hsa)
- hmgb1 (high mobility group box 1): marker via orthology, IEA based on HMGB1 (Hsa)
- LOC100496615 (sialic acid-binding lectin): marker via orthology, IEA based on ANG (Hsa)
- slc6a1 (solute carrier family 6 (neurotransmitter transporter), member 1): marker via orthology, IEA based on Slc6a1 (Rno)
- thbd (thrombomodulin): implicated via orthology, IEA based on THBD (Hsa)
- mhc1-uba13 (major histocompatibility complex, class 1, UB alpha chain, subfamily 13, member 1): implicated via orthology, IEA based on HLA-A (Hsa)
- npy (neuropeptide Y): marker via orthology, IEA based on Npy (Rno)
- LOC116407803 (integrin alpha-M-like): marker via orthology, IEA based on ITGAM (Hsa)
- lipg (lipase, endothelial): implicated via orthology, IEA based on LIPG (Hsa)
- cbs (cystathionine-beta-synthase): implicated via orthology, IEA based on CBS (Hsa)
- mhc1-uba12 (major histocompatibility complex, class 1, UB alpha chain, subfamily 12): implicated via orthology, IEA based on HLA-A (Hsa)
- mhc1-uba13.4 (major histocompatibility complex, class 1, UB alpha chain, subfamily 13, member 4): implicated via orthology, IEA based on HLA-A (Hsa)
- il18 (interleukin 18 gene 1): marker via orthology, IEA based on Il18 (Rno)
- itga9 (integrin subunit alpha 9): implicated via orthology, IEA based on ITGA9 (Hsa)
- ptgis (prostaglandin I2 (prostacyclin) synthase): implicated via orthology, IEA based on PTGIS (Hsa); IEA based on PTGIS (Hsa), Ptgis (Rno)
- tyms (thymidylate synthetase): implicated via orthology, IEA based on TYMS (Hsa)
- LOC100497748 (thrombomodulin): implicated via orthology, IEA based on THBD (Hsa)
- tomm40 (translocase of outer mitochondrial membrane 40 homolog): implicated via orthology, IEA based on TOMM40 (Hsa)
- sos1 (SOS Ras/Rac guanine nucleotide exchange factor 1): marker via orthology, IEA based on SOS1 (Hsa)
- ephx2 (epoxide hydrolase 2, cytoplasmic): implicated via orthology, IEA based on Ephx2 (Rno)
- mhc1-uba5 (major histocompatibility complex, class 1, UB alpha chain, subfamily 5): implicated via orthology, IEA based on HLA-A (Hsa)
- agxt2 (alanine--glyoxylate aminotransferase 2): implicated via orthology, IEA based on AGXT2 (Hsa)
- mhc1-uaa (major histocompatibility complex, class I, UA alpha chain): implicated via orthology, IEA based on HLA-A (Hsa), HLA-B (Hsa)
- app (amyloid beta precursor protein): marker via orthology, IEA based on APP (Hsa)
- ltc4s (leukotriene C4 synthase, gene 1): implicated via orthology, IEA based on LTC4S (Hsa)
- XB5802829 (amphinase-4-like): marker via orthology, IEA based on ANG (Hsa)
- mhc1-uba16.2 (major histocompatibility complex, class 1, UB alpha chain, subfamily 16 member 2): implicated via orthology, IEA based on HLA-A (Hsa)
- mhc1-uba2.2 (major histocompatibility complex, class 1, UB alpha chain, subfamily 2, member 2): implicated via orthology, IEA based on HLA-A (Hsa)
- bcl2 (B-cell CLL/lymphoma 2): marker via orthology, IEA based on Bcl2 (Rno)
- f5 (coagulation factor V (proaccelerin, labile factor)): implicated via orthology, IEA based on F5 (Hsa)
- LOC100490728 (major histocompatibility complex class I-related gene protein-like): implicated via orthology, IEA based on HLA-A (Hsa)
- f2 (coagulation factor II, thrombin): implicated via orthology, IEA based on F2 (Hsa)
- LOC108644500 (intercellular adhesion molecule 3): marker via orthology, IEA based on Icam1 (Rno)
- ntrk2 (neurotrophic receptor tyrosine kinase 2): implicated via orthology, IEA based on NTRK2 (Hsa)
- pla2g7 (phospholipase A2 group VII): marker via orthology, IEA based on PLA2G7 (Hsa)
- cartpt (CART prepropeptide): implicated via orthology, IEA based on Cartpt (Rno)
- LOC100496716 (interleukin-18): marker via orthology, IEA based on Il18 (Rno)
- mhc1-uba15 (major histocompatibility complex, class 1, UB alpha chain, subfamily 15): implicated via orthology, IEA based on HLA-A (Hsa)
- bax (BCL2-associated X protein): marker via orthology, IEA based on Bax (Rno)
- folh1 (folate hydrolase (prostate-specific membrane antigen) 1): implicated via orthology, IEA based on FOLH1 (Hsa)
- plg (plasminogen): marker via orthology, IEA based on LPA (Hsa)
- map2 (microtubule associated protein 2): implicated via orthology, IEA based on Map2 (Rno)
- mhc1-uda (major histocompatibility complex, class 1, UD alpha chain): implicated via orthology, IEA based on HLA-A (Hsa)
- gpx3 (glutathione peroxidase 3): implicated via orthology, IEA based on GPX3 (Hsa)
- phactr1 (phosphatase and actin regulator 1): implicated via orthology, IEA based on PHACTR1 (Hsa)
- adora1 (adenosine A1 receptor): implicated via orthology, IEA based on Adora1 (Rno)
- ltc4s.2 (leukotriene C4 synthase, gene 2): implicated via orthology, IEA based on LTC4S (Hsa)
- mhc1-uba2 (major histocompatibility complex, class 1, UB alpha chain, subfamily 2, member 1): implicated via orthology, IEA based on HLA-A (Hsa)
- mhc1-uba16.4 (major histocompatibility complex, class 1, UB alpha chain, subfamily 16, member 4): implicated via orthology, IEA based on HLA-A (Hsa)
- mhc1-uca (major histocompatibility complex, class 1, UC alpha chain): implicated via orthology, IEA based on HLA-A (Hsa), HLA-B (Hsa)
- LOC101734387 (major histocompatibility complex class I-related gene protein-like): implicated via orthology, IEA based on HLA-A (Hsa)
- mhc1-uba7.4 (major histocompatibility complex, class 1, UB alpha chain, subfamily 7, member 4): implicated via orthology, IEA based on HLA-A (Hsa)
- LOC116408033 (interferon omega-1-like): implicated via orthology, IEA based on Ifnb1 (Rno); IEA based on IFNB1 (Hsa)
- apoe (apolipoprotein E): implicated via orthology, IEA based on APOE (Hsa)
- mhc1-uba7.2 (major histocompatibility complex, class 1, UB alpha chain, subfamily 7, member 2): implicated via orthology, IEA based on HLA-A (Hsa)
- tnfrsf11b (tumor necrosis factor receptor superfamily member 11b): marker via orthology, IEA based on TNFRSF11B (Hsa)
- mhc1-uba7.3 (major histocompatibility complex, class 1, UB alpha chain, subfamily 7, member 3): implicated via orthology, IEA based on HLA-A (Hsa)

Further genes annotated to more specific terms (138):
ace2, agt, aifm1, ak1, alb, ap2b1, apaf1, apcs.2, apcs.3, aqp4, arc, bad, bcan, bdnf, becn1, bnip3, bnip3l, c3, calcb, camk2a, casp3.2, casp6, casp9, cd86, cldn5,
creb1, crh, crh.2, crp.1, crp.2, crtc1, csf3, cxcl10, cxcl9, cxcr3.2, dicer1, dnmt3a, dynll1, egr1, egr2, egr4, eif2s1, epcam, epn1, epo, ercc6, f12, fadd, fgf2, gap43,
gapdh, gdnf, ghrl, ghsr, grin2a, grin2b, grin3a, grin3b, grpel1, gsk3b, hamp, has2, hdac4, hdac5, hdac9, hmox1, hspa4, htra1, htra2, htra4, hvcn1, il1b, il6, ireb2, irf4,
lig3, LOC100485927, LOC100487834, LOC100491668, LOC100491968, LOC100492134, LOC100492966, LOC100494223, LOC100497762, LOC100497914, LOC101734099, LOC105946938, LOC108646250, mag, mapk1, mapt, mmp9.2, mt3, mtor, nae1, nampt, ncam1, nfe2l2, nfkbia, ngf,
ngfr, nos2, notch3, nox1, nqo1, nrg1, ogg1, parp1, pawr, pdgfra, pdgfrb, plat, polb, prkcg, prtn3, ptprz1, rbfox3, rgma, rpl28, runx1, serpinf1, shh, sirt1, slc12a2, slc1a2,
slc2a1, slc9a1, smo, snap91, sod1, tgfb1, th, tlr2, tnfrsf1a, upp1, vegfa, vegfb, xrcc1
